TRIM37 (Homo sapiens): relations recorded in MSigDB transcription factor motif sets

TRIM37 has its expression controlled by CEBPA; FOXA1; MAX; MYB; MYC; MYOD1; NRF1; TAL1; TCF3; TCF4; ZBTB18.